Organism: Drosophila melanogaster
Source: Gene Ontology annotations
Aspect: biological process
Evidence codes: IBA biological aspect of ancestor; ISS sequence or structural similarity

Genes annotated directly (1):
- TrpRS-m: involved in, ISS; IBA

GO term: mitochondrial tryptophanyl-tRNA aminoacylation
The process of coupling tryptophan to tryptophanyl-tRNA in a mitochondrion, catalyzed by tryptophanyl-tRNA synthetase. In tRNA aminoacylation, the amino acid is first activated by linkage to AMP and then transferred to either the 2'- or the 3'-hydroxyl group of the 3'-adenosine residue of the tRNA.
Identifier: GO:0070183
Parent terms: is a tryptophanyl-tRNA aminoacylation; is a tRNA aminoacylation for mitochondrial protein translation
